MIS complex
Homo sapiens, Enrichr library Jensen COMPARTMENTS

Set type: proteins located in a subcellular compartment
Resource: http://compartments.jensenlab.org/

Genes (103):
ACAA1, ACE, ACSL5, ACSL6, ACSM1, ADIRF, ALB, ALYREF, BBS2, CACNB2, CAMKMT, CCAR1, CCL3, CD1A, CD1C, CD4, CD8B, CDH13, CFI, COL14A1, CREM, CRP, CTRC, CTSL, CWC22,
CXCL16, CYP2C19, DAPK1, DEFB103A, DEFB103B, DPYSL4, DYNC1I2, EFS, ETV3, F2, FABP6, FANCI, FHIT, FOXJ2, GEN1, GML, GOT2, H2BC15, HCCS, HINT1, HPSE, HSPB6, IGF2R, IGFBP2, IL2,
INS, IRF5, ITGA2B, KANTR, KCNQ1OT1, KLK1, KLKB1, LARS1, LDB3, LDHA, LINC-PINT, LXN, MAPK1IP1L, MB, MCM6, MEMO1, METTL3, MICA, MIR155HG, MMP11, MSRB2, MTPN, NACAD, NLRP6, NR4A3,
P2RY12, PES1, PIK3C2A, PLAGL1, PNP, PPP3CA, PTGS2, PTS, RASL12, REN, RHAG, RNH1, SELP, SIL1, SMOC1, SPEN, SPRY1, SULT1E1, TET1, TIMP4, TMEFF2, TNFRSF17, TNNI3, TNNT2, TRARG1,
TYRO3, ZIC3, ZNF177
